Organism: Homo sapiens
Source: Harmonizome dataset Pathway Commons Protein-Protein Interactions
Set type: interacting protein
Association: protein-protein associations from low-throughput or high-throughput protein-protein interaction data
Measurement: association by data aggregation

Genes (1370):
ABCF1, ABCF3, ABR, ACADM, ACAP2, ACIN1, ACLY, ACOT11, ACP2, ACTB, ACTL6A, ACTN4, ACTR1A, ACTR1B, ACTR2, ADAM10, ADH5, ADNP, ADNP2, ADRM1, AFG2A, AFG2B, AGK, AGL, AHNAK,
AIDA, AIMP1, AIMP2, AKT1S1, ALYREF, ANAPC1, ANKRD11, ANLN, ANXA1, ANXA11, ANXA2, ANXA3, ANXA4, ANXA5, ANXA6, ANXA7, ANXA9, AP1B1, AP1G1, AP1M2, AP2A1, AP2B1, AP3B1, AP3D1, APBB1IP,
API5, APPL1, AQR, ARAP1, ARCN1, ARF1, ARF4, ARF5, ARFGEF2, ARHGAP35, ARHGAP8, ARHGEF1, ARHGEF10L, ARHGEF2, ARID1A, ARID4A, ARID4B, ARID5B, ARL1, ARL2, ARL6IP1, ARL8A, ASAH1, ASPSCR1, ATE1,
ATG5, ATG7, ATM, ATP5F1C, ATP5F1D, ATP5IF1, ATP5PO, ATP6V0C, ATP6V0D1, ATP6V1A, ATP6V1B2, ATP6V1C1, ATP6V1C2, ATP6V1D, ATP6V1E1, ATP6V1G1, ATP6V1H, ATR, ATRX, AUH, AURKA, AURKB, BABAM1, BARD1, BAZ1A,
BAZ1B, BBX, BCAP29, BCAP31, BCAS2, BCCIP, BCL11A, BCL11B, BCL6, BCL7C, BCLAF1, BEND3, BET1, BHLHE40, BIN1, BLM, BLOC1S5, BLOC1S6, BMI1, BRCA2, BRD8, BRIX1, BRMS1, BRMS1L, BTAF1,
BUB1, BUB1B, BUB3, BZW1, BZW2, C19orf53, C1QBP, C2orf69, C4orf17, CAB39, CACYBP, CADPS2, CALR, CAND1, CANX, CAPG, CAPRIN1, CAPZA1, CASK, CASP6, CASP8, CAVIN1, CBFA2T3, CBX1, CBX3,
CBX5, CCDC148, CCDC50, CCNB1, CCND1, CCNT1, CCT2, CCT3, CCT4, CCT5, CCT6A, CCT7, CCT8, CDC16, CDC23, CDC27, CDC42, CDC42BPB, CDC5L, CDC73, CDIPT, CDK1, CDK12, CDK2AP1, CDK3,
CDK4, CDK5, CDK9, CDKN2AIP, CDYL, CENPV, CFL1, CHAF1A, CHAF1B, CHAMP1, CHD1L, CHD4, CHD5, CHD6, CHD7, CHD8, CHEK1, CHERP, CHMP1A, CHMP1B, CHMP2A, CHMP5, CHP1, CIRBP, CISD2,
CKAP4, CKAP5, CLP1, CLTA, CLTC, CNN2, CNOT1, CNPY3, COG3, COG4, COMMD3, COPA, COPB1, COPB2, COPE, COPG1, COPG2, COPS3, COPS5, COPS6, COPZ1, CPE, CPNE1, CPNE3, CPSF1,
CPSF2, CPSF3, CPSF4, CPSF6, CPSF7, CPT1A, CRCT1, CREB1, CSDE1, CSE1L, CSK, CSNK1A1, CSNK2A1, CSNK2A2, CSNK2B, CSTF2, CSTF3, CTBP1, CTNNA1, CTNNB1, CTNND1, CTTN, CUL1, DARS1, DAZAP1,
DCTN1, DCTN2, DCTN3, DDX1, DDX17, DDX18, DDX19A, DDX19B, DDX21, DDX23, DDX39A, DDX39B, DDX3X, DDX41, DDX42, DDX46, DDX47, DDX5, DDX50, DDX54, DDX56, DDX6, DEPDC7, DGKK, DGKQ,
DHX15, DHX8, DHX9, DIAPH1, DIAPH3, DIDO1, DIS3, DKC1, DMAP1, DNAJA1, DNAJC13, DNM1L, DNM2, DNMBP, DNTTIP1, DOCK1, DOCK2, DOCK5, DOCK6, DPF2, DRG1, DSP, DST, DTNA, DUSP3,
DYNC1H1, DYNC1I2, DYNC1LI2, EBNA1BP2, ECSIT, EEF1A1, EEF1E1, EEFSEC, EFTUD2, EHD1, EHD4, EHHADH, EHMT2, EIF2B1, EIF2B2, EIF2B3, EIF2B4, EIF2B5, EIF2D, EIF2S1, EIF2S2, EIF2S3, EIF3A, EIF3B, EIF3C,
EIF3D, EIF3E, EIF3F, EIF3G, EIF3H, EIF3I, EIF3K, EIF3L, EIF3M, EIF4A1, EIF4A3, EIF4B, EIF4G2, EIF4H, EIF5B, ELAVL1, ELMO3, EMG1, EMSY, ENAH, ENTR1, EPB41L1, EPB41L2, EPHA2, EPPK1,
EPRS1, EPS8, EPS8L2, EPS8L3, ERGIC1, ERGIC3, ERLIN1, ERLIN2, ESD, ESR1, ETF1, ETV6, EWSR1, EXOC1, EXOC2, EXOC3, EXOC4, EXOC5, EXOC6, EXOC7, EXOC8, EXOSC10, EXOSC5, EXOSC6, FABP4,
FANCI, FASN, FASTKD2, FAT1, FBL, FBP2, FEN1, FERMT1, FGD4, FGFBP1, FHOD1, FIP1L1, FLNB, FLOT1, FMN1, FNBP1L, FRMPD3, FUBP1, FUBP3, FUS, FYTTD1, G3BP1, G3BP2, GAA, GADD45A,
GATAD1, GATAD2A, GATAD2B, GBF1, GCN1, GDI2, GEMIN4, GEMIN5, GIGYF2, GIT1, GLYR1, GNA11, GNA14, GNAI1, GNAI2, GNAI3, GNAS, GNB1, GOLIM4, GOLPH3, GOPC, GOSR1, GOSR2, GPRC5A, GPS2,
GRB2, GRIPAP1, GSDME, GSE1, GSK3B, GSPT1, GTF2I, GTF3C1, GTF3C2, GTF3C3, GTF3C4, GTPBP10, GTPBP4, GULP1, H1-10, H1-2, H1-3, H1-5, H2AC1, H2AC12, H2AC13, H2AC14, H2AC19, H2AC20, H2AC21,
H2AC25, H2AC4, H2AC6, H2AC7, H2AZ2, H2BC1, H2BC11, H2BC12, H2BC13, H2BC14, H2BC15, H2BC17, H2BC18, H2BC21, H2BC26, H2BC3, H2BC5, H2BC7, H2BC9, H3-4, H3C15, H3C2, H4C6, HABP4, HACD3,
HADHB, HBS1L, HCFC1, HDAC1, HDAC2, HDAC3, HDIP1, HDLBP, HELLS, HEXIM1, HGS, HIC1, HIP1R, HIRA, HLA-C, HLTF, HMG20A, HMG20B, HMGB2, HNRNPA0, HNRNPA1, HNRNPA2B1, HNRNPA3, HNRNPAB, HNRNPC,
HNRNPD, HNRNPDL, HNRNPF, HNRNPH1, HNRNPH3, HNRNPK, HNRNPL, HNRNPM, HNRNPR, HNRNPU, HNRNPUL2, HOOK1, HSD17B10, HSD17B4, HSF1, HSP90AA1, HSP90AB1, HSP90B1, HSPA12A, HSPA1B, HSPA5, HSPA8, HSPA9, HSPB1, HSPD1,
HSPH1, HTATSF1, HTT, IARS1, IDH2, IGF2BP3, IK, IKZF1, IKZF2, IKZF3, ILF2, ILF3, ILK, ILKAP, IMMT, ING1, ING2, INTS1, INTS12, INTS13, INTS3, IPCEF1, IPO5, IPO9, IQGAP1,
IQGAP2, IQGAP3, IST1, IVNS1ABP, JAK1, JUN, KARS1, KCTD12, KDM1A, KDM5A, KDM5B, KHDRBS1, KHSRP, KIF11, KIF15, KIF1A, KIF20B, KIF21A, KIF27, KIF2A, KIF2C, KIF4A, KIF5B, KIFBP, KIFC1,
KLC1, KLC2, KLC4, KMT2D, KPNA1, KPNA2, KPNA3, KPNA4, KPNA6, KPNB1, KTI12, LAMP1, LARS1, LDB1, LDLRAP1, LGMN, LGR4, LGR5, LIMS1, LIN7C, LMNA, LMO7, LRCH4, LRIF1, LRP10,
LRPPRC, LRRC40, LRRC47, LRRC59, LRWD1, LSG1, LSM2, LSM3, LSM6, LSM7, LUC7L2, LYL1, MAD1L1, MAD2L1, MAFG, MAGED2, MAN2A2, MAP2K2, MAP2K3, MAP2K4, MAP2K7, MAPK1, MAPK14, MAPK3, MAPK7,
MAPK8, MAPK8IP3, MAPKAPK3, MAPRE1, MARCKS, MARK2, MARS1, MATR3, MBD2, MBD3, MBD3L1, MCM2, MDN1, MED4, METTL13, MGME1, MICU1, MIDEAS, MIER1, MIER2, MIER3, MLH1, MLKL, MOGS, MORF4L1,
MORF4L2, MOSPD2, MPG, MRE11, MRPL11, MRPL40, MRPL48, MRPS18B, MRPS2, MRPS23, MRPS27, MRPS9, MSH2, MSH6, MTA1, MTA2, MTA3, MTDH, MTOR, MTREX, MVP, MYB, MYH9, MYO15B, MYO7B,
MYOF, NAA38, NAB2, NACC1, NAPG, NARS1, NARS2, NBN, NCAPD2, NCAPG, NCAPH, NCBP1, NCOR1, NCOR2, NDC80, NEFL, NELFB, NELFCD, NFIC, NIBAN2, NINL, NIPBL, NLN, NOA1, NOC4L,
NOLC1, NONO, NOP16, NOP53, NR1H2, NR2C2, NR2F2, NR2F6, NR4A1, NRAS, NRBP1, NRF1, NSF, NSL1, NSMCE3, NSUN2, NSUN5, NUCLEOLIN, NUDC, NUDT21, NUF2, NUP153, NUP155, NUP37, NUP50,
OLA1, ORC2, ORC3, OSBP, OSBPL10, OXSR1, PABPC1, PABPN1, PAICS, PAK1, PAK4, PARP1, PARP4, PARVA, PARVB, PAXIP1, PBRM1, PCBP2, PCF11, PCMT1, PCNT, PDCD4, PDCD6, PDCD6IP, PDLIM7,
PDS5A, PDS5B, PELP1, PES1, PFDN2, PFDN5, PFDN6, PFKM, PFKP, PGAM5, PHB1, PHB2, PHF12, PHF21A, PHGDH, PIAS4, PICALM, PIK3C2B, PIK3R1, PIK3R4, PIN1, PITPNA, PITPNB, PKN2, PKP3,
PLA2G4A, PLA2G4B, PLEC, PLEK2, PLEKHA2, PLEKHA5, PLEKHA7, PLEKHF2, PLEKHG3, PLEKHH1, PLIN3, PLK1, PLK4, PLRG1, PLS1, PNN, POGZ, POLD1, POLDIP3, POLE, POLR1C, POLR2A, POLR2B, POLR2C, POLR2E,
POLR2H, POLR2I, POLR3C, POTEE, PPM1A, PPP1CA, PPP1CB, PPP1R7, PPP1R9B, PPP2CA, PPP2R1A, PPP2R1B, PPP4R3A, PPP5C, PRAF2, PRG2, PRKAB1, PRKACA, PRKAG1, PRKAR2A, PRKCD, PRKDC, PRMT1, PRPF19, PRPF31,
PRPF4, PRPF40A, PRPF6, PRPF8, PSEN1, PSMC1, PSMC2, PSMC3, PSMC4, PSMC5, PSMC6, PSMD1, PSMD11, PSMD12, PSMD13, PSMD2, PSMD3, PSME1, PSPC1, PTBP1, PTK2, PTN, PTP4A1, PTPN1, PTPRS,
PUF60, PUM2, PURA, PWP1, PWWP2A, QARS, RAB10, RAB11B, RAB13, RAB14, RAB17, RAB18, RAB19, RAB1A, RAB21, RAB23, RAB2A, RAB33B, RAB35, RAB3GAP1, RAB43, RAB5A, RAB5B, RAB5C, RAB6A,
RAB7A, RAB8A, RAB9A, RABAC1, RABEP1, RABL3, RABL6, RAC1, RACGAP1, RACK1, RAD18, RAD21, RAD50, RAD51, RAE1, RALA, RALB, RALY, RAN, RANBP1, RANBP17, RANBP2, RANGAP1, RAP1A, RAP1GDS1,
RAP2B, RAPGEF4, RARS1, RASL11A, RB1, RBBP4, RBBP5, RBBP7, RBM10, RBM14, RBM15, RBM17, RBM19, RBM26, RBM27, RBM39, RBM4, RBM45, RBMX, RBX1, RCOR1, RCOR2, RCOR3, RERE, RETREG2,
RFC2, RFC3, RFC4, RFC5, RGS2, RHEB, RHOA, RHOT1, RHOT2, RIF1, RIMS1, RING1, RINT1, RIOK1, RMND1, RNF2, ROCK2, RPL12, RPL13, RPL17, RPL19, RPL21, RPL22, RPL23, RPL23A,
RPL24, RPL26, RPL27, RPL27A, RPL29, RPL3, RPL31, RPL35, RPL36, RPL36A, RPL38, RPL4, RPL5, RPL7A, RPL8, RPLP0, RPLP2, RPS10, RPS11, RPS12, RPS13, RPS14, RPS15A, RPS17, RPS18,
RPS19, RPS2, RPS23, RPS24, RPS25, RPS26, RPS27, RPS28, RPS29, RPS3, RPS3A, RPS4X, RPS6, RPS6KA4, RPS6KA5, RPS6KB2, RPS7, RPS8, RPS9, RRAS2, RREB1, RRP12, RSF1, RSL1D1, RSU1,
RTCB, RTN3, RTRAF, RUNX1, RUVBL1, RUVBL2, S100A10, SACM1L, SAFB, SAP130, SAP30, SAP30L, SAR1A, SART1, SAT1, SATB1, SCAMP1, SCAMP2, SCAMP3, SCARB2, SCFD1, SCFD2, SCP2, SCYL2, SDF4,
SEC22B, SEC23A, SEC23B, SEC31A, SEC31B, SEC61A1, SEC61B, SEH1L, SEL1L, SEPTIN10, SEPTIN11, SEPTIN14, SEPTIN2, SEPTIN7, SEPTIN8, SEPTIN9, SERBP1, SERF2, SETX, SF3A1, SF3A3, SF3B1, SF3B2, SF3B3, SF3B4,
SF3B5, SFPQ, SFT2D3, SGK3, SGPL1, SGSM2, SHB, SHOC2, SHROOM3, SIGMAR1, SIN3A, SIN3B, SINHCAF, SIRT1, SIRT6, SIRT7, SKIL, SKP1, SLC1A3, SLC25A33, SLC25A6, SLC27A6, SLC30A9, SLIRP, SMAD2,
SMAD4, SMARCA2, SMARCA4, SMARCA5, SMARCAD1, SMARCB1, SMARCC1, SMARCC2, SMARCD1, SMARCE1, SMC1A, SMC2, SMC3, SMC4, SMCHD1, SMG6, SMN2, SNAP23, SND1, SNF8, SNPH, SNRNP200, SNRNP40, SNRNP70, SNRPA1,
SNRPB2, SNRPD1, SNRPD2, SNRPD3, SNUPN, SNW1, SNX1, SNX12, SNX13, SNX14, SNX2, SNX3, SNX4, SNX5, SOX15, SOX2, SP1, SPECC1L, SPTAN1, SPTBN1, SQSTM1, SREK1, SRP14, SRP19, SRP54,
SRP68, SRP72, SRP9, SRRM1, SRRM2, SRRT, SRSF1, SRSF11, SRSF2, SRSF3, SRSF4, SRSF5, SRSF6, SRSF7, SSB, SSBP2, SSBP3, SSH1, STAG1, STAM, STAMBPL1, STARD10, STARD5, STAT1, STAT3,
STEAP3, STOML2, STRAP, STX12, STX16, STX17, STX18, STX3, STX4, STX5, STXBP2, STXBP3, SUB1, SUDS3, SUGT1, SUMO1, SUMO2, SUPV3L1, SWAP70, SYK, SYMPK, SYNCRIP, SYNE1, SYNE2, SYNJ2BP,
TAF12, TAF15, TAF1A, TAF1B, TAF1C, TAF1D, TAF6, TAF9, TAGLN2, TAL1, TALDO1, TAOK1, TAP1, TAP2, TARDBP, TBC1D4, TBL1XR1, TBP, TCERG1, TCF12, TCF3, TCP1, TEC, TFAM, TFB2M,
TFRC, THOC1, THOC2, THOC7, THRAP3, TIAL1, TJP1, TJP2, TLN1, TLN2, TM9SF1, TMED10, TMEM214, TMPO, TNFAIP8, TNFRSF14, TNNT1, TNRC18, TOM1, TOX4, TP53, TP53BP2, TP73, TPX2, TRAP1,
TRAPPC3, TRAPPC4, TRERF1, TRIM24, TRIM28, TRIM29, TRIP12, TRIP13, TRMT112, TRMT6, TRMT61A, TRRAP, TRUB1, TSC22D1, TSG101, TSLIG3B, TSPAN6, TTK, TTR, TUBA3E, TUBA4A, TUBB, TUBB1, TUBB3, TUBB4B,
TUBG1, TUBGCP2, TUBGCP3, TUFM, TUT4, TWF1, TWIST1, TXLNA, TXLNG, TXNDC5, TXNDC9, U2AF1, U2AF2, U2SURP, UBA3, UBA5, UBC, UBE2I, UBE2M, UBE2N, UBE2Q1, UBL4A, UBTF, UCHL3, UCHL5,
UHRF1, ULK3, UNC45A, UNC93B1, UPF1, UPF2, URGCP, UROD, USE1, USH1C, USP10, USP39, USP48, USP8, USP9X, VAC14, VAMP3, VAMP7, VAMP8, VAPA, VAPB, VASP, VAV2, VBP1, VIM,
VIPAS39, VPS16, VPS18, VPS25, VPS26A, VPS28, VPS29, VPS33A, VPS33B, VPS35, VPS36, VPS37B, VPS4A, VPS4B, VPS51, VRK1, VTA1, VTI1A, WAPL, WASF2, WASHC2A, WASL, WDR18, WDR33, WDR5,
WIZ, XPO4, XPO6, XPO7, XPOT, XRCC4, XRCC5, XRCC6, XRN2, YAE1, YBX3, YTHDC2, YY1, ZBED4, ZBTB2, ZC3H15, ZC3H4, ZFP91, ZFPL1, ZFYVE1, ZGPAT, ZHX1, ZMYM2, ZMYM3, ZMYND8,
ZNF16, ZNF217, ZNF280D, ZNF283, ZNF326, ZNF460, ZNF512B, ZNF516, ZNF521, ZNF552, ZNF592, ZNF609, ZNF638, ZNF670, ZNF687, ZNF8, ZNF827, ZW10, ZWILCH, ZWINT

Gene list: CHD3
chromodomain helicase DNA binding protein 3. This gene encodes a member of the CHD family of proteins which are characterized by the presence of chromo (chromatin organization modifier) domains and SNF2-related helicase/ATPase domains. This protein is one of the components of a histone deacetylase complex referred to as the Mi-2/NuRD complex which participates in the remodeling of chromatin by deacetylating histones. Chromatin remodeling is essential for many processes including transcription. Autoantibodies against this protein are found in a subset of patients with dermatomyositis. Three alternatively spliced transcripts encoding different isoforms have been described. [provided by RefSeq, Jul 2008] (NCBI Entrez Gene Database, 1107)
Link: http://www.ncbi.nlm.nih.gov/gene/1107
